Organism: Escherichia coli K-12
Source: Gene Ontology annotations
Aspect: molecular function
Evidence codes: IDA direct assay; IEA electronic annotation

Genes annotated directly (3):
- alsK: enables, IEA
- frlD (fructoselysine 6-kinase): enables, IDA PMID:12147680
- ydjH: enables, IDA PMID:31314509

Further genes annotated to more specific terms (19):
- nagK
- phnN (ribose 1,5-bisphosphate phosphokinase)
- rhaB (rhamnulokinase)
- galK (galactokinase)
- hldE
- araB (ribulokinase)
- kdgK (2-dehydro-3-deoxygluconokinase)
- fucK (L-fuculokinase)
- rbsK (ribokinase)
- xylB (xylulokinase)
- fruK (1-phosphofructokinase)
- nanK
- dgoK (2-dehydro-3-deoxygalactonokinase)
- lyxK
- glk (glucokinase)
- pfkB (6-phosphofructokinase 2)
- pfkA (6-phosphofructokinase 1)
- mak (fructokinase)
- galT (galactose-1-phosphate uridylyltransferase)

GO term: carbohydrate kinase activity
Catalysis of the transfer of a phosphate group, usually from ATP, to a carbohydrate substrate molecule.
Identifier: GO:0019200
Parent terms: is a kinase activity
Child terms with annotated genes: galactokinase activity (2); hexokinase activity (3); ribokinase activity (1); D-xylulokinase activity (1); phosphofructokinase activity (3); 2-dehydro-3-deoxygalactonokinase activity (1); 2-dehydro-3-deoxygluconokinase activity (2); L-fuculokinase activity (1); ribulokinase activity (1); L-xylulokinase activity (1); rhamnulokinase activity (1); N-acylmannosamine kinase activity (1); D-ribulokinase activity (1); heptose 7-phosphate kinase activity (1); ribose 1,5-bisphosphate phosphokinase activity (1); N-acetylglucosamine kinase activity (1)
